mRNA export variant
Caenorhabditis elegans, WormBase phenotype annotations

Any variation in the export of mRNA from the cell nucleus compared to control.

Identifier: WBPhenotype:0001568
Parent terms: is a mRNA expression variant; is a nuclear export defective

Genes whose perturbation gives this phenotype (7):
- aly-2 (Chromatin target of PRMT1 protein C-terminal domain-containing protein): (allele) WBPaper00041879
- C15H11.11 (Cytochrome b-c1 complex subunit 10;Essential MCU regulator, mitochondrial): (RNAi) WBPaper00004473
- hel-1 (Spliceosome RNA helicase DDX39B homolog): (RNAi) WBPaper00005960
- nxf-1 (Nuclear RNA export factor 1): (RNAi) WBPaper00005960; (RNAi) WBPaper00004473
- nxt-1 (NTF2-related export protein): (RNAi) WBPaper00005960
- uaf-1 (Splicing factor U2AF 65 kDa subunit): (RNAi) WBPaper00003474
- uaf-2 (RNA-binding protein;Splicing factor U2AF 35 kDa subunit): (RNAi) WBPaper00003474
